chemical homeostasis (GO:0048878)
Caenorhabditis elegans, WormEnrichr library GO Biological Process AutoRIF

Set type: genes linked to the term through PubMed papers that mention both

Genes (50):
elo-5, srg-37, lgg-1, cebp-2, sek-1, F46C5.9, atg-13, gpdh-2, srg-36, skn-1, ckk-1, dhs-28, glr-1, daf-7, bec-1, xbp-1, oct-2, elo-6, atg-16.2, fpn-1.1, sbp-1, elt-2, jmjd-1.2, rpn-10, ZK1128.7,
fem-3, lid-1, spds-1, cmk-1, cebp-1, gsr-1, acox-1.1, oct-1, ctl-3, daf-16, atgl-1, avr-14, prmt-1, crh-1, hsf-1, jmjd-3.1, atf-6, zip-2, daf-2, zip-4, gpdh-1, daf-12, maoc-1, pek-1, eat-4
